Disease: postaxial acrofacial dysostosis
Species: Caenorhabditis elegans
Database: Alliance of Genome Resources disease annotations
Description: A syndrome characterized by severe micrognathia, cleft lip and/or palate, hypoplasia or aplasia of the postaxial elements of the limbs, coloboma of the eyelids, cup-shaped ears, and supernumerary nipples that has material basis in homozygous or compound heterozygous mutation in DHODH on 16q22.2.
Identifier: DOID:0111259
Synonyms: acrofacial dysostosis, Genee-Wiedmann type; DHODH-RELATED CONDITION; Genee-Wiedemann acrofacial dysostosis; Genee-Wiedemann syndrome; mandibulfacial dysostosis with postaxial limb anomalies; Miller syndrome
Parent terms: is a autosomal recessive disease; is a syndrome; is a Micrognathism; is a Congenital Limb Deformities; is a Multiple Abnormalities; is a Mandibulofacial Dysostosis
Evidence codes: IEA electronic annotation

Associated genes (1):
- dhod-1 (Dihydroorotate dehydrogenase (quinone), mitochondrial): implicated via orthology, IEA based on DHODH (Hsa)
